# GO0071504 cellular response to heparin

Organism: Mus musculus
Source: miEAA, miRWalk GO mature

microRNAs (7):
mmu-miR-124-3p, mmu-miR-145a-5p, mmu-miR-181a-5p, mmu-miR-26a-5p, mmu-miR-7578, mmu-miR-7b-5p, mmu-miR-9-5p
